Organism: Homo sapiens
Source: Harmonizome
curated annotations of genes with molecular functions

CYP4F2 (alpha-tocopherol omega-hydroxylase activity; Catalysis of the reaction: alpha-tocopherol + O2 + NADPH + H+ = 13'-hydroxy-alpha-tocopherol + NADP+ + H2O . (Gene Ontology, GO_0052871))
MFSD1, SLC15A1, SLC15A2, SLC15A3, SLC15A4 (dipeptide transmembrane transporter activity)
INPP1, INPP4A, INPP4B, INPP5K, MINPP1 (inositol bisphosphate phosphatase activity; Catalysis of the reaction: myo-inositol bisphosphate + H2O = myo-inositol phosphate + phosphate. (Gene Ontology, GO_0016312))
ATM, BAZ1B, PRKDC, SERPINA2, VRK1 (histone H2AX kinase activity)
APP, CDK5, SLURP1 (acetylcholine receptor activator activity; Interacting (directly or indirectly) with acetylcholine receptors such that the proportion of receptors in the active form is increased. (Gene Ontology, GO_0030549))
ABCB9, SLC15A1, SLC15A2, SLC15A3, SLC15A4 (oligopeptide transmembrane transporter activity; Catalysis of the transfer of oligopeptides from one side of the membrane to the other. (Gene Ontology, GO_0035673))
SLC35D1, SLC35D2 (UDP-glucuronate transmembrane transporter activity)
MOCOS (molybdenum cofactor sulfurtransferase activity)
DMPK, PPP1R12A, PPP1R12B, PPP1R12C, PPP1R16A, PPP1R16B (myosin phosphatase regulator activity; Modulation of the activity of the enzyme myosin phosphatase. (Gene Ontology, GO_0017020))
HERC5, UBE2E1, UBE2E2, UBE2L6 (ISG15 transferase activity; Catalysis of the transfer of ISG15 from one protein to another via the reaction X-ISG15 + Y --> Y-ISG15 + X, where both X-ISG15 and Y-ISG15 are covalent linkages. (Gene Ontology, GO_0042296))
CHEK1, PKM, PKN1 (histone H3T11 kinase activity)
SLC5A1, SLC5A2 (alpha-glucoside transmembrane transporter activity)
RPS6KA4, RPS6KA5, VRK1 (histone H3S10 kinase activity)
UGDH (UDP-glucose 6-dehydrogenase activity; Catalysis of the reaction: H(2)O + 2 NAD(+) + UDP-alpha-D-glucose = 3 H(+) + 2 NADH + UDP-alpha-D-glucuronate. (Gene Ontology, GO_0003979))
APOA1, APOA2, APOC3 (high-density lipoprotein particle receptor binding; Interacting selectively and non-covalently with a high-density lipoprotein receptor. (Gene Ontology, GO_0070653))
CD36, MFSD2A (oleate transmembrane transporter activity)
ABCG2, SLC27A1, SLC5A6 (biotin transmembrane transporter activity)
TGM2 (histone dopaminyltransferase activity)
SLC50A1, SLC5A1, SLC5A2 (glucoside transmembrane transporter activity; Catalysis of the transfer of glucosides from one side of the membrane to the other. Glucosides are glycosides in which the sugar group is a glucose residue. (Gene Ontology, GO_0042947))
DCAF1 (histone H2AT120 kinase activity)
FBL, FBLL1, PRMT6 (histone H2A methyltransferase activity)
ALPG, ALPL, ALPP, CILP, CILP2 (alkaline phosphatase activity; Catalysis of the reaction: an orthophosphoric monoester + H2O = an alcohol + phosphate, with an alkaline pH optimum. (Gene Ontology, GO_0004035))
GM2A (sphingolipid activator protein activity; Any of a group of peptide cofactors of enzymes for the lysosomal degradation of sphingolipids. They stimulate various enzymes, including glucosylceramidase, galactosylceramidase, cerebroside-sulfatase, alpha-galactosidase, beta-galactosidase, and sphingomyelin phosphodiesterase. (Gene Ontology, GO_0030290))
DUS3L (mRNA dihydrouridine synthase activity)
SLC61A1 (molybdate ion transmembrane transporter activity; Catalysis of the transfer of molybdate (MoO4 2-) ions from one side of a membrane to the other. Molybdate is the bivalent anion derived from molybdic acid. (Gene Ontology, GO_0015098))
BLM, WRN (forked DNA-dependent helicase activity)
AQP10, AQP11, AQP3, AQP7, AQP9, DAAM2-AS1 (glycerol channel activity; Catalysis of facilitated diffusion of glycerol (by an energy-independent process) involving passage through a transmembrane aqueous pore or channel without evidence for a carrier-mediated mechanism. (Gene Ontology, GO_0015254))
LDHA, LDHAL6A, LDHAL6B, LDHB, LDHC (L-lactate dehydrogenase activity; Catalysis of the reaction: (S)-lactate + NAD+ = pyruvate + NADH + H+. (Gene Ontology, GO_0004459))
ATM, PRKDC, SERPINA2 (histone H2AXS139 kinase activity)
ADAMTS8 (low-affinity phosphate transmembrane transporter activity; Catalysis of the transfer of phosphate from one side of the membrane to the other. In low-affinity transport the transporter is able to bind the solute only if it is present at very high concentrations. (Gene Ontology, GO_0009673))

Collection: GO Molecular Function Annotations 2025
